# ABplapaaapa

Organism: Caenorhabditis elegans
Source: Alliance of Genome Resources curated wild-type expression

embryonic cell

Genes expressed here (3):
- egl-18 (Putative transcription factor egl-18): (Nematoda Life Stage, in situ reporter) PMID:11532911
- elt-6 (Transcription factor elt-6): (Nematoda Life Stage, in situ reporter) PMID:11532911
- ten-1 (EGF-like domain-containing protein;Teneurin-1;Tox-GHH domain-containing protein): (Nematoda Life Stage, in situ reporter) PMID:15936327

Identifier: WBbt:0006061
Parent terms: is a embryonic cell
